Gene list: polydactyly
Species: Mus musculus (genes given as human orthologs)
Database: Harmonizome dataset MPO Gene-Phenotype Associations
Link: http://www.informatics.jax.org/searches/Phat.cgi?id=MP:0000562
Set type: phenotype
Association: gene-phenotype associations from phenotyping studies of knockout mice
Measurement: association by various assays depending on phenotype

Genes (90):
TFAP2B, TTC21B, EN1, RECQL4, TFAP2A, EDA, SPRY4, BMP7, TWIST1, GPC3, PTK7, WDR19, TMEM231, SDCCAG8, FREM2, IFT54, INPP5E, KIFAP3, BMP4, IFT122, ETV5, CRABP2, IFT25, IFT172, ZBTB16,
DKK1, FIGN, PTCH1, HOXD13, TCTN1, INTU, IGF2, C2CD3, TBX2, FREM1, SHH, MKS1, ALX4, B9D1, RAB23, CPLANE1, ROR2, TULP3, DYNC2H1, SKI, TBC1D32, SFRP2, GLCE, LRP6, MEGF8,
BCLAF1, PCSK5, GRIP1, KIF7, PAX1, IFT80, CYP51A1, TCTN2, WNT7A, RPL24, WDPCP, CPAP, WDR35, MBD4, PC, KIF3A, HIVEP3, DNAJC24, SC5D, TMEM107, CC2D2A, IFT57, MECOM, RPGRIP1L, IGF2R,
RPL38, EIF3C, IFT140, PDGFRA, FRAS1, IFT88, FUZ, GLI3, ACD, PAX9, HS2ST1, EFNB1, GLI2, LRP4, DPH1
